Pathway: xanthinuria type II pathway
Species: Homo sapiens
Database: Rat Genome Database Pathway Ontology annotations
Description: Xanthinuria is a rare genetic disorder due to alterations in the purine metabolic pathway causing accumulation of xanthine and resulting in a range of symptoms.  Of the two types of clinically related disorders, type II is caused by genetic defects in the xanthine dehydrogenase and aldehyde dehydrogenase enzymes.
Identifier: PW:0001592
Synonyms: xanthinuria disease pathway, type II
Parent terms: is a xanthinuria pathway
Evidence codes: EXP inferred from experiment

Genes annotated directly: EXP from SMPDB (37):
- ADA (adenosine deaminase)
- ADCY10 (adenylate cyclase 10)
- ADSL (adenylosuccinate lyase)
- ADSS2 (adenylosuccinate synthase 2)
- AK1 (adenylate kinase 1)
- AMPD1 (adenosine monophosphate deaminase 1)
- APRT (adenine phosphoribosyltransferase)
- ATAD1 (ATPase family AAA domain containing 1)
- ATIC (5-aminoimidazole-4-carboxamide ribonucleotide formyltransferase/IMP cyclohydrolase)
- DGUOK (deoxyguanosine kinase)
- ENTPD5 (ectonucleoside triphosphate diphosphohydrolase 5)
- ENTPD8 (ectonucleoside triphosphate diphosphohydrolase 8)
- GART (phosphoribosylglycinamide formyltransferase, phosphoribosylglycinamide synthetase, phosphoribosylaminoimidazole synthetase)
- GDA (guanine deaminase)
- GMPR (guanosine monophosphate reductase)
- GMPS (guanosine monophosphate synthase)
- GUCY1A2 (guanylate cyclase 1 soluble subunit alpha 2)
- GUCY1B1 (guanylate cyclase 1 soluble subunit beta 1)
- GUK1 (guanylate kinase 1)
- HPRT1 (hypoxanthine phosphoribosyltransferase 1)
- IMPDH1 (inosine monophosphate dehydrogenase 1)
- ITPA (inosine triphosphatase)
- NME6 (NME/NM23 nucleoside diphosphate kinase 6)
- NT5C2 (5'-nucleotidase, cytosolic II)
- NUDT2 (nudix hydrolase 2)
- NUDT5 (nudix hydrolase 5)
- PAICS (phosphoribosylaminoimidazole carboxylase and phosphoribosylaminoimidazolesuccinocarboxamide synthase)
- PDE10A (phosphodiesterase 10A)
- PDE4D (phosphodiesterase 4D)
- PFAS (phosphoribosylformylglycinamidine synthase)
- PNP (purine nucleoside phosphorylase)
- PPAT (phosphoribosyl pyrophosphate amidotransferase)
- PRPS1L1 (phosphoribosyl pyrophosphate synthetase 1 like 1)
- RRM1 (ribonucleotide reductase catalytic subunit M1)
- RRM2 (ribonucleotide reductase regulatory subunit M2)
- TXN (thioredoxin)
- XDH (xanthine dehydrogenase)
